Organism: Xenopus tropicalis
Source: Gene Ontology annotations
Aspect: molecular function
Evidence codes: IBA biological aspect of ancestor; IEA electronic annotation

Genes annotated directly (2):
- pcbd2: enables, IEA; IBA
- pcbd1: enables, IEA; IBA

GO term: 4-alpha-hydroxytetrahydrobiopterin dehydratase activity
Catalysis of the reaction: (6R)-6-(L-erythro-1,2-dihydroxypropyl)-5,6,7,8-tetrahydro-4a-hydroxypterin = (6R)-6-(L-erythro-1,2-dihydroxypropyl)-7,8-dihydro-6H-pterin + H2O.
Identifier: GO:0008124
Synonyms: 4a-hydroxytetrahydrobiopterin dehydratase activity; pterin-4-alpha-carbinolamine dehydratase activity; pterin-4a-carbinolamine dehydratase activity
Parent terms: is a hydro-lyase activity
